NONMMUG017179
Mus musculus, miEAA, NPInter mature

microRNAs (5):
- mmu-miR-206-3p
- mmu-miR-6349
- mmu-miR-340-5p
- mmu-miR-6382
- mmu-miR-1a-3p
